# thrombocytopenia

Organism: Homo sapiens
Source: Harmonizome dataset DISEASES Text-mining Gene-Disease Association Evidence Scores
Set type: disease
Association: gene-disease associations from automated text-mining of biomedical literature
Measurement: association by text-mining

A blood platelet disease characterized by low a platelet count in the blood. (Human Disease Ontology, DOID_1588)

Genes (527):
PF4, THPO, MPL, F3, ITGA2B, ADAMTS13, F2, VWF, SERPINC1, IL11, ZNF85, ITGB3, POU2F3, WAS, MYH9, CSF3, GP9, IL3, APOH, CD34, GOT1, SELP, GOT2, F8, CSF2,
CDAN1, FCGR2A, GBA1, CD4, TOP1, ALB, ITGA2, GP1BA, NAAA, PPBP, HP, ALPG, ALPP, ALPL, ANKRD26, HPR, F5, CD79A, IFNA1, PIGA, IL2, F7, CD46, IFNA2, ST8SIA2,
NFE2, CD19, IL6, MASTL, CRP, HPSE2, CD5, THBD, CFH, JAK2, ZFPM1, PROS1, RHD, MTOR, RUNX1, PLG, TRIM37, CD33, TNF, NCAM1, CD109, SLC5A8, STX2, IL31RA, FTL,
FTH1, CD52, RHCE, UBR1, TYMS, CD7, JAK1, GP1BB, CD55, PLAT, FOXG1, FCGRT, CABIN1, CD40LG, MAFG, SERPINF2, PCLAF, JPT1, ERBB2, KLK3, RASA3, FDPS, CD36, GP6, CD38,
GATA1, SCARB1, MLX, ITPA, SCARB2, F2R, F10, CD63, BCL2L1, HADHA, SZRD1, ITGAD, FCGR1A, B2M, EGFR, DNAJA1, ANXA5, PLCG2, CHIT1, PF4V1, NBEAL2, KITLG, DDX42, FCGR2B, HLA-C,
PIK3C2A, CYGB, MPO, SERPIND1, F12, MTHFR, FLT3, RBM8A, PIDD1, GGT1, DHFR, HDAC9, MGP, C3, TFPI, MYL9, DLL1, RABGGTA, ACP3, FN1, IL1B, CD59, ACKR5, C5AR1, GRB2,
AFP, PSMG3, GART, CD22, MAFK, CDA, ASRGL1, EPO, DPYD, LCK, HLA-A, PGF, VEGFA, IL2RA, RNF112, F9, CD9, DDRGK1, LYZ, FLT1, ITGAM, BCR, HLA-DRB1, SYK, EMC3,
CYCS, TNFSF13B, UROS, RARS1, AZU1, CLTB, KCNAB2, STX1A, ICAM1, ENPEP, CFHR1, CABP5, RNF25, SRC, MAF, LGALS13, CD47, NFRKB, TALDO1, PLEK, VNN1, NDUFS4, SELE, TBX21, IGLV2-8,
AGO2, PRF1, THBS1, RAI14, IFNL3, RHOD, FCGR3A, SRRD, TF, GFI1B, SLC28A1, ITGAL, MAP6, ABO, GP5, C5, CD68, LIN7A, SPSB4, SERPINE1, KNG1, CPB2, IGF1R, MYSM1, IVL,
PALS2, MPHOSPH6, MPP1, HLA-DRB3, FUT4, CD40, CDR1, B3GAT1, ACHE, UGT1A1, JAM3, CFB, CDC42, FOXP3, IL21, STIM1, TPRG1L, PDGFRA, TBXAS1, SIX3, SEPTIN1, ACE, MGMT, CP, MMP8,
ACBD5, DGKE, IFNL1, UNC13D, NPRL3, GSPT1, HBA2, LRSAM1, MPP7, ITGAE, CD1C, BOC, HOXA11, THYN1, FGF4, PAPPA2, HRAS, VCAM1, KRAS, KRT83, IL1A, STOX1, IL10, MAEA, CENPV,
CFI, COX5A, CXCL8, TGFB1, TPMT, PSMG4, HBA1, IGLV2-14, CXCL12, IFNA21, BCL2, HLA-DPA1, GATA3, ZNF778, PLK1, ITGB3BP, WEE1, NABP1, TYK2, IFNB1, UGT1A6, SRI, SPN, IFNA17, FIP1L1,
PRKACG, DNMT3B, CHAD, MAFF, ZMAT3, CAMLG, ETS1, CR1, UGCG, TUBB1, CD163, BCHE, ASGR1, PFN2, CLEC3A, RAB27A, IGHV5-51, C1GALT1, MMP25, CLEC2B, UPF2, ZMYM2, ABCB1, GZMB, NPTN,
ACP7, NDUFS7, TLR4, SIRPA, ODC1, SEBOX, UPF3A, SBDS, FBL, CLEC10A, SMG6, TFRC, NBPF10, IGHJ4, IFNG, GYPE, IKZF3, CFHR3, CTPS1, POLK, CXCL1, MRTFA, RNPS1, AKT1, OS9,
CXCR4, GTPBP6, ACTN1, CYP3A4, YIPF7, ERVW-1, GATA2, NLE1, TXNL1, DNAJC16, CDR2, TUBA4A, QRSL1, TRIP10, LAMP1, IL1RN, NRAS, SST, FLNA, TCIRG1, C4A, TNFRSF1B, RARA, CD209, CXCL5,
FBLL1, HLA-G, GGT2P, SLC19A2, AK2, HTR3A, GSTA1, TIA1, ESAM, FCGR3B, IL18, PPIG, RBM25, TP53, IRF6, BRI3, NCAM2, FXYD5, ABL1, CLASP2, S1PR4, TCN1, BTK, FGF2, DKC1,
RGS18, RABGAP1L, PBK, IGLV9-49, COL18A1, CCL18, GRHL1, ELANE, PTGIR, TSPO, ABCG2, MED29, SAA1, AVP, HLA-DOB, OR4F29, PLAUR, IGHV3-30, ABCG8, ABCG5, CFHR5, FBXL20, ORAI1, TLR2, ACSL1,
ALG12, CBFB, MYH2, TAF12, CASP3, ADO, PSMA7, CBLIF, ARID4B, PDGFRB, DUSP14, GUSB, ERCC1, RBM15, SEPTIN8, HAT1, OSTM1, EIF4A3, PLXNC1, BCL2L11, USF2, BAX, ADA, CXCR3, BCL6,
PAGE5, CLEC1B, ADAM12, PMCH, HADH, ACVR2A, IGHA1, IGKV3-20, HLA-E, DFFB, SIGLEC10, PAPPA, SDC1, HPD, CTHRC1, APEH, HADHB, WT1, INHA, AHSP, WWTR1, CTNNA3, EPHX1, CEACAM8, FBXW2,
PARVA, KLRC2, CTNNA1, SP100, IGHV4-39, SOCS2, RAET1E, PNMA1, LHB, CGB7, CGB5, CORIN, NALF2, SUOX, TGFB3, ACADVL, CDKN1C, CGB3, ITIH4, CGB8, CPT2, LAMP3, ACADS, HSD11B2, ICAM3,
PROC, LY75, GPT, CTSA, PIGF, GSTP1, ERAP1, BBS1, SH3BP5, HSPA1B, TREM1, FGR, SERPINE2, CD8B, TRIM21, CSF1R, KLRC1, HES5, CLU, HSPA4, PAX5, GNB3, TIMP1, TTR, GSTA3,
GSTA2, GSTA4
